TG(18:2(9Z,12Z)/18:3(9Z,12Z,15Z)/20:4(5Z,8Z,11Z,14Z))
Homo sapiens, Harmonizome dataset HMDB Metabolites of Enzymes

Link: http://www.hmdb.ca/metabolites/HMDB52745
Set type: metabolite
Association: protein-metabolite associations by manual literature curation
Measurement: association by literature curation

Genes (34):
APOE CPT2 PNPLA3 APOC3 DGAT2 MGLL CEL APOA4 APOA5 LIPC MTTP LIPF LIPE LPL APOB DGAT1 CD36 SLC27A1 PNLIP CES1 PNLIPRP2 CPT1B PNPLA4 CETP P4HB
MOGAT2 PLB1 LIPA APOA1 CPT1A MOGAT3 LIPG MOGAT1 PNLIPRP1
